GO term: thiamine transport
Species: Gallus gallus
Database: Gene Ontology annotations
Description: The directed movement of thiamine into, out of or within a cell, or between cells, by means of some agent such as a transporter or pore. Thiamine is vitamin B1, a water soluble vitamin present in fresh vegetables and meats, especially liver.
Identifier: GO:0015888
Synonyms: thiamin transport; vitamin B1 transport
Parent terms: is a vitamin transport; is a nitrogen compound transport; is a sulfur compound transport
Child terms with annotated genes: thiamine transmembrane transport (4)
Aspect: biological process
Evidence codes: IBA biological aspect of ancestor; IEA electronic annotation

Genes annotated directly (3):
- SLC19A2 (solute carrier family 19 member 2): involved in, IBA; IEA
- SLC35F3 (solute carrier family 35 member F3): involved in, IBA; IEA
- SLCO5A1 (solute carrier organic anion transporter family member 5A1): involved in, IEA

Further genes annotated to more specific terms (3):
- SLC25A19 (solute carrier family 25 member 19)
- SLC19A3 (solute carrier family 19 member 3)
- THT2L (thiamine transporter 2-like)
